Organism: Mus musculus
Source: Enrichr library MGI Mammalian Phenotype 2017
Set type: genes associated with a phenotype

Genes (54):
Foxc1, Setd5, Ift140, Dnase1l2, Cask, Bmp7, Ttc28, Col1a1, Gas1, Gad1, Ostm1, Dlx5, Nisch, Sirt1, Rbbp7, Kcnj2, Tfap2a, Ednra, Cbfb, Tcof1, Smoc1, Pitx2, Apaf1, Lrrk1, Hipk2,
Foxi3, Kat14, Ryk, Pak1ip1, Dlx6, Abhd5, Fgfr3, Ide, Gli2, Daam2, Ctnnb1, Eps8l3, Ror2, Rspo2, Ccnd1, Chd1, Ift57, Pkdcc, Col2a1, Cdon, Fam20c, Dlx2, Slc38a10, Ybx1, Rpgrip1l,
Satb2, Wdr19, Shh, Gsc

Gene list: MP:0000455 abnormal maxilla morphology
